Gene list: MG(0:0/18:1(11Z)/0:0)
Species: Homo sapiens
Database: Harmonizome dataset HMDB Metabolites of Enzymes
Link: http://www.hmdb.ca/metabolites/HMDB11536
Set type: metabolite
Association: protein-metabolite associations by manual literature curation
Measurement: association by literature curation

Genes (8):
- MGLL (monoglyceride lipase)
- MOGAT3 (monoacylglycerol O-acyltransferase 3)
- MOGAT1 (monoacylglycerol O-acyltransferase 1)
- MOGAT2 (monoacylglycerol O-acyltransferase 2)
- ENPP6 (ectonucleotide pyrophosphatase/phosphodiesterase 6)
- AGK (acylglycerol kinase)
- ACP6 (acid phosphatase 6, lysophosphatidic)
- LIPE (lipase E, hormone sensitive type)
